Gene set: organelle fusion
Species: Homo sapiens
Database: Harmonizome dataset GO Biological Process Annotations 2023
Description: The creation of a single organelle from two or more organelles. (Gene Ontology, GO_0048284)
Link: http://amigo.geneontology.org/amigo/term/GO_0048284
Set type: biological process
Association: gene-biological process associations from curated gene annotations
Measurement: association by literature curation

Genes (27):
BAX BCL2A1 CHCHD3 CIDEA CIDEB CIDEC CYP26C1 EEA1 FIS1 GDAP1 MCL1 MFF MFN1 MFN2 MIEF1 MIEF2 MIGA1 MIGA2 OPA1 PLD6 RCC1L STX3 STX4 THG1L USP30
VPS11 VPS18
